Organism: Homo sapiens
Source: KEA3, KinomeScan library
Content: kinases bound by a drug in KINOMEscan assays

Kinases bound (81):
ABL1 ABL2 AXL BLK BMP2K BMPR1A BRAF CDK7 CHUK CLK1 CLK3 CLK4 COQ8A CSF1R CSNK1D CSNK1E CSNK2A1 CSNK2A2 DMPK DYRK1B EGFR FGR FLT3 FLT4 GAK
GSK3A GSK3B HCK IRAK3 JAK1 KIT KPCD KPCD3 KPCE KPCT LATS2 LCK LYN MAP3K10 MAP3K20 MAP3K3 MAP3K7 MAP3K9 MAP4K2 MAP4K4 MAP4K5 MAPK15 MAPK8 MERTK MET
MP2K4 MST1R MYLK MYLK2 NUAK2 PGFRA PGFRB PIK3C2B PIK3CA PIK3CB PIK3CD PIK3CG PIM2 PIM3 PIP4K2B PIP5K1A RAF1 RIOK1 RIOK3 RIPK2 SLK SRC STK10 STK16 STK36
TAOK1 TAOK3 TNIK TNNI3K TYK2 YES1

Set: JW-7-24-1
